burkitt lymphoma
Homo sapiens, Harmonizome dataset DISEASES Text-mining Gene-Disease Association Evidence Scores

A mature B-cell neoplasm of B-cells found in the germinal center. (Human Disease Ontology, DOID_8584)

Set type: disease
Association: gene-disease associations from automated text-mining of biomedical literature
Measurement: association by text-mining

Genes (397):
RFXANK, MYC, BCL6, PDLIM7, CD40, CD58, CD19, TP53, SH2D1A, MAPRE2, AICDA, GNG8, CD22, CADM1, RBPJ, CXCR5, COLQ, FGR, BCL2L11, BCR, BCL2, IFNA1, ID3, CD40LG, TPP2,
VPREB3, CD5, CD38, CCND1, SLC35B2, ICAM1, TCL1A, MYBL1, NUP153, DMBT1, CD4, CCDC112, BCL2L1, PAX5, IGHD3-10, NXPE2, IGHV3-9, IRF4, CCND3, CCT6B, HYLS1, HLA-B, SOX11, HLA-A, CASP3,
CD44, CCND2, BATF, TNFRSF13C, P4HA3, BIRC3, GNA13, LYN, CD37, STX1B, ITGAL, NFKBIA, PARP1, IL10, IGHV4-39, NXPE4, REL, LRP12, CD52, SERPINA9, OTUD7B, SPACA3, NUMBL, MEF2D, CD79A,
MED26, PCDHA2, IGLV7-43, CDKN2A, C1QBP, CD74, NAB2, MDM2, B2M, BIRC5, BIRC2, MSC, HLA-DMB, PRDM1, C20orf144, MIR17, CHL1, CASP8, PAG1, POLM, BRD4, H3-7, H3-3A, H3-3B, ZNF385B,
TFRC, DUX4L9, DUX4L4, SLAMF1, TSPAN33, CDKN1A, TCF3, BAX, DNTT, FADD, TNFSF13B, IL2, PAX2, P3H4, FASLG, SALL3, E2F2, MYB, ANXA5, DUT, PIF1, HRAS, SMAD1, GCSAM, IGHV1-2,
SF3B4, CD70, SYK, PRPF40B, MNDA, CGRRF1, TRADD, PBK, CDK1, FAS, RPL22, FCER2, JAK1, MDM4, IRF7, RAB11B, RAB3IL1, CD33, RIGI, SORCS3, CD34, EFNA5, RBL2, STAT3, IGHV5-51,
ASRGL1, CXCL13, SPAG9, CASP9, NPRL3, PAFAH1B2, ETV7, CAMK1, HLA-C, P4HA1, DUSP5, P3H2, ODF2, AJAP1, UBP1, IL4, SKAP1, PRP4K, SMARCAD1, LYL1, MTMR11, BACH2, HDAC9, FGFR1, TLK1,
TMEM132D, PNMA6A, KPNA3, FCRL5, CHST7, AKT1, CCL3, FMNL3, RPLP2, ICAM2, STAT6, KAT2A, NOTCH1, MAP4K5, XIAP, DUSP16, COG8, NELL2, CKAP2, ERVW-1, STK4, TGFB1, CR2, IRF3, B3GALNT1,
IKZF1, MIR146A, IGKC, LGALS7, ITGA4, PAK5, P4HA2, MAZ, IGLV6-57, TRAF1, CXXC4, PLCG1, CDK2, BCL3, PRKD3, PLK4, COLEC10, FUT4, IFNB1, RAG1, MIB1, STX1A, CD79B, SIGLEC10, YY1,
FMNL2, BMPER, RAG2, CCNH, BIK, CSNK2A1, SSBP1, TLR9, JUN, CD69, CHKA, PPP1R14A, JPT2, CD59, LTA, FMNL1, XBP1, MTOR, NKX1-1, CXCL9, IRF2, MYCL, RANGAP1, NGFR, IRAG2,
DNMT3B, NUMB, CHST2, HIVEP2, TNFSF8, FYN, RPL34, NFKBIB, CD46, ATR, RNF115, ZCCHC7, CDKN1B, TNFRSF1A, MALT1, ARHGAP32, TAAR1, PRKDC, NOP56, AURKB, CXCL10, RANBP1, DAAM2, CD24, HSPD1,
PLXND1, ITGA5, STAT1, SERPINA4, MAP3K12, IL2RA, H4C8, H4C15, H4C3, H4C2, H4C1, H4C6, H4C5, H4C4, H4C12, H4C11, H4C9, H4C14, RGCC, H4C13, H4C16, KPNA1, NFKBIE, LRPAP1, THUMPD1,
LCP2, CARTPT, FHIT, ATM, TFEC, CD55, SLC6A4, FCRL4, DIAPH2, EBI3, ZNF365, STN1, CDK4, SMARCA4, CD80, PI3, DNM2, DOK1, FTCD, LCK, ATL2, KLB, IMMT, DLEU2L, NUAK1,
PTPRC, CD48, NODAL, NCAM1, PLAC1, BORA, CACNB4, STAT2, MIXL1, RAP2A, CCR1, CLEC12A, CD7, TNFRSF10D, MARK2, TNF, RPA2, CXCR4, CLC, H1-2, ZIC3, TERF1, BUB1B, FZD10, SRC,
CFLAR, DICER1, TNFSF10, KRT75, CDK5R1, IRAK1, TNFAIP2, WNT6, MTO1, CREB1, DAAM1, PLK3, MKI67, MIR98, ARID1A, SKP2, FN1, SESN2, ALK, FOS, DIABLO, DIAPH1, GPR162, NELL1, AGO2,
MAPK14, RBSN, SP1, TAGLN2, TNFRSF10C, TRAF3, NFAT5, MCM2, RIPK1, LMNB1, MAX, GPER1, LDHC, MMAB, PKN1, ME3, HDAC4, VIL1, BCL9, DAP, PNP, RAP1B
